Organism: Drosophila melanogaster
Source: Gene Ontology annotations
Aspect: biological process
Evidence codes: IDA direct assay; IGI genetic interaction; IMP mutant phenotype

Genes annotated directly (5):
- Nprl2 (Nitrogen permease regulator-like 2): acts upstream of, IMP PMID:27672113
- foxo (forkhead box, sub-group O): involved in, IMP PMID:21565616; IMP PMID:34381963
- Lsd-1 (Lipid storage droplet-1): involved in, IDA PMID:18342616
- Nprl3 (Nitrogen permease regulator-like 3): acts upstream of, IMP PMID:27672113
- Akh (Adipokinetic hormone): involved in, IGI with Lkb1, Sik3 PMID:25996931

GO term: positive regulation of triglyceride catabolic process
Any process that increases the frequency, rate, or extent of the chemical reactions and pathways resulting in the breakdown of triglyceride.
Identifier: GO:0010898
Synonyms: positive regulation of triacylglycerol catabolic process
Parent terms: is a regulation of triglyceride catabolic process; is a positive regulation of lipid catabolic process; is a positive regulation of triglyceride metabolic process
Regulates: positively regulates triglyceride catabolic process
